# MYO3A (myosin IIIA)

Organism: Homo sapiens
Source: KEA3, PhosD.All library
Content: substrates predicted by PhosD

Predicted substrates (42):
TOE1 CAMK2A FUS ABL1 NTRK1 MAPK14 MAPK1 MAPK3 TOLLIP MARK2 PRKCD STK4 ULK2 TTN CSNK2A1 PARP10 TARDBP TNK2 MTOR NTRK2 RPS6KB1 NTRK3 ELAVL1 NBR1 PRKCZ
PIK3CA SRPK1 TGFBR1 HLCS RAD23A MAP3K3 STK3 LCK PRKCI RIPK1 IRAK1 CDK1 SQSTM1 CSNK2A2 MAP2K5 ULK1 CHEK1
